Organism: Homo sapiens
Source: miEAA, NPInter mature

microRNAs (7):
- hsa-miR-767-3p
- hsa-miR-205-3p
- hsa-miR-29b-2-5p
- hsa-miR-502-3p
- hsa-miR-29a-3p
- hsa-miR-4282
- hsa-miR-29c-3p

microRNA set: PRMT2
